# Nip7

Organism: Mus musculus
Source: miEAA, miRTarBase mature

microRNAs (17):
- mmu-miR-5135
- mmu-miR-290a-5p
- mmu-miR-3097-3p
- mmu-miR-1912-3p
- mmu-miR-674-5p
- mmu-miR-706
- mmu-miR-1194
- mmu-miR-10b-5p
- mmu-miR-3082-5p
- mmu-miR-139-5p
- mmu-miR-544-5p
- mmu-miR-509-5p
- mmu-miR-717
- mmu-miR-10a-5p
- mmu-miR-292a-5p
- mmu-miR-3473d
- mmu-miR-339-5p
